FERMT2 (Homo sapiens): relations recorded in curated interaction databases

FERMT2 interacts with ADISSP (IntAct) [PMID 31413325]; ALDH7A1 (BioGRID) [PMID 22863883]; ALOX15B (BioGRID) [PMID 33961781]; AP3M1 (IntAct/BioGRID) [PMID 28514442, 33961781]; APEX1 (BioGRID) [PMID 28986522]; APP (BioGRID) [PMID 21832049]; ARF6 (BioGRID) [PMID 34079125, 35844135]; ARL13B (BioGRID) [PMID 35844135]; ARL15 (BioGRID) [PMID 35844135]; ARMC5 (BioGRID) [PMID 35687106]; BBS12 (IntAct/BioGRID) [PMID 27173435]; BICD2 (BioGRID) [PMID 28718761]; BIRC6 (IntAct/BioGRID) [PMID 28514442, 33961781]; C11orf52 (BioGRID) [PMID 34079125]; CANX (IntAct/BioGRID) [PMID 29568061]; CAPNS1 (BioGRID) [PMID 22863883]; CAPRIN2 (IntAct) [PMID 31413325]; CAV1 (BioGRID) [PMID 34079125]; CDC42 (BioGRID) [PMID 31871319]; CENPJ (IntAct/BioGRID) [PMID 26638075]; CEP128 (IntAct/BioGRID) [PMID 26638075]; CEP19 (IntAct/BioGRID) [PMID 26638075]; CFTR (IntAct) [PMID 36012204]; CHL1 (IntAct) [PMID 31413325]; CIT (BioGRID) [PMID 31586073].
FERMT2 interacts with CLDN4 (BioGRID) [PMID 36237976]; CMTM5 (IntAct/BioGRID) [PMID 21516116]; CNBP (BioGRID) [PMID 22863883]; CNTROB (IntAct/BioGRID) [PMID 26638075]; CTNNA1 (BioGRID) [PMID 37381005]; CTNNB1 (IntAct/BioGRID) [PMID 22699938, 27713156]; CUL4A (BioGRID) [PMID 32235678]; CXADR (BioGRID) [PMID 34079125]; DDX1 (BioGRID) [PMID 35831314]; DFFA (BioGRID) [PMID 22863883]; DIRAS3 (BioGRID) [PMID 34079125]; DISC1 (IntAct) [PMID 31413325]; DNAJC5 (BioGRID) [PMID 33957083]; DNAJC5B (BioGRID) [PMID 33957083]; DST (IntAct) [PMID 31413325]; DYRK1A (BioGRID) [PMID 30979931]; EGFR (IntAct/BioGRID) [PMID 35384245]; EHD3 (BioGRID) [PMID 33961781]; EIF5 (BioGRID) [PMID 22863883]; ELAC2 (BioGRID) [PMID 26344197]; EPB41L4A (BioGRID) [PMID 34079125]; EPHA4 (IntAct/BioGRID) [PMID 35384245]; EPHA7 (IntAct/BioGRID) [PMID 35384245]; EPHB2 (IntAct/BioGRID) [PMID 35384245]; EPS8L1 (BioGRID) [PMID 35831314].
FERMT2 interacts with ERP44 (BioGRID) [PMID 22863883]; EZR (IntAct/BioGRID) [PMID 29568061, 34079125]; F9 (IntAct/BioGRID) [PMID 28514442, 33961781]; FBLIM1 (BioGRID/HPRD) [PMID 12679033]; FEM1C (IntAct) [PMID 31413325]; FERMT1 (IntAct/BioGRID) [PMID 28514442, 33961781]; FERMT3 (IntAct/BioGRID) [PMID 28514442, 33961781]; FGFR1 (IntAct/BioGRID) [PMID 35384245]; FGFR4 (IntAct/BioGRID) [PMID 35384245]; FHL1 (BioGRID) [PMID 29434030]; FLOT1 (BioGRID) [PMID 34079125]; G0S2 (BioGRID) [PMID 33961781]; GAPDH (BioGRID) [PMID 22863883]; GBF1 (BioGRID) [PMID 31519766]; GBP1 (BioGRID) [PMID 22863883]; GINS2 (BioGRID) [PMID 22863883]; GJA1 (BioGRID) [PMID 34079125]; GJD3 (BioGRID) [PMID 34079125]; GREM2 (BioGRID) [PMID 33961781]; GRK2 (BioGRID) [PMID 26344197]; HNRNPA3 (IntAct/BioGRID) [PMID 30021884]; HNRNPK (BioGRID) [PMID 22863883]; HRAS (BioGRID) [PMID 30639242]; HSPA12B (BioGRID) [PMID 33957083]; HSPA9 (BioGRID) [PMID 22863883].
FERMT2 interacts with IGF1R (IntAct/BioGRID) [PMID 35384245]; IGF2BP1 (BioGRID) [PMID 30581152]; ILK (BioGRID) [PMID 25086068, 26344197, 29237230]; ISOC1 (BioGRID) [PMID 22863883]; ITGB1 (BioGRID) [PMID 25086068]; ITGB5 (IntAct) [PMID 25448675]; KCNK3 (IntAct) [PMID 36012204]; KRAS (BioGRID) [PMID 30639242, 34079125]; LAMP1 (IntAct/BioGRID) [PMID 29568061, 34079125]; LAMP2 (BioGRID) [PMID 34079125]; LAMP3 (BioGRID) [PMID 34079125]; LAMTOR1 (BioGRID) [PMID 34079125]; LCK (BioGRID) [PMID 34079125]; LIMS1 (BioGRID) [PMID 25086068]; LRRK2 (IntAct) [PMID 31046837]; LYN (BioGRID) [PMID 34079125]; MAPK1 (BioGRID) [PMID 26344197]; MAPK3 (BioGRID) [PMID 26344197]; MARCHF4 (BioGRID) [PMID 33961781]; MARCKS (BioGRID) [PMID 34079125]; MAT2B (BioGRID) [PMID 22863883]; MOB3C (BioGRID) [PMID 37536630]; MYC (BioGRID) [PMID 29467282]; NAA40 (BioGRID) [PMID 33916271]; NAA50 (BioGRID) [PMID 26344197].
FERMT2 interacts with NADK2 (BioGRID) [PMID 22939629]; NRAS (BioGRID) [PMID 30639242]; NTRK1 (BioGRID) [PMID 25921289]; NTRK3 (IntAct/BioGRID) [PMID 35384245]; OCLN (BioGRID) [PMID 34079125]; PAPSS1 (BioGRID) [PMID 35831314]; PARP1 (BioGRID) [PMID 35013556]; PARVA (BioGRID) [PMID 25086068]; PDCD10 (BioGRID) [PMID 22863883]; PFAS (BioGRID) [PMID 22863883]; PFKM (BioGRID) [PMID 26344197]; PHLPP1 (BioGRID) [PMID 33397691]; PICALM (BioGRID) [PMID 26344197]; PRKACA (BioGRID) [PMID 33957083]; PRKN (BioGRID) [PMID 35256949, 35509820]; PRRC1 (BioGRID) [PMID 33961781]; PTGES3 (BioGRID) [PMID 33961781]; PTPRD (IntAct) [PMID 31413325]; PXN (BioGRID) [PMID 34079125]; RAB11A (BioGRID) [PMID 34079125, 37232246]; RAB2A (BioGRID) [PMID 34079125]; RAB35 (BioGRID) [PMID 34079125]; RAB5A (BioGRID) [PMID 34079125]; RAB5C (BioGRID) [PMID 34079125]; RAB9A (BioGRID) [PMID 34079125].
FERMT2 interacts with RAC1 (BioGRID) [PMID 31871319]; RAC2 (BioGRID) [PMID 31871319]; RAC3 (BioGRID) [PMID 31871319]; RHOA (BioGRID) [PMID 31871319]; RHOB (BioGRID) [PMID 31871319, 34079125]; RHOC (BioGRID) [PMID 31871319]; RHOD (BioGRID) [PMID 31871319]; RHOF (BioGRID) [PMID 31871319]; RHOG (BioGRID) [PMID 31871319]; RHOH (BioGRID) [PMID 31871319]; RHOJ (BioGRID) [PMID 31871319]; RHOQ (BioGRID) [PMID 31871319]; RHOU (BioGRID) [PMID 31871319]; RHOV (BioGRID) [PMID 31871319]; RIPPLY2 (IntAct/BioGRID) [PMID 28514442, 33961781]; RND1 (BioGRID) [PMID 31871319]; RND3 (BioGRID) [PMID 31871319]; RNPEP (BioGRID) [PMID 35831314]; RPS6KA2 (BioGRID) [PMID 31678930]; SCLY (BioGRID) [PMID 22863883]; SEPTIN11 (BioGRID) [PMID 22939629]; SEPTIN9 (BioGRID) [PMID 22939629]; SERGEF (BioGRID) [PMID 35831314]; SIPA1L2 (IntAct) [PMID 31413325]; SMURF1 (BioGRID) [PMID 28408404, 31578224].
FERMT2 interacts with SNCA (BioGRID) [PMID 36634849]; SNRNP70 (IntAct) [PMID 31413325]; SNRPD1 (BioGRID) [PMID 22863883]; SNRPF (BioGRID) [PMID 22863883]; SOX2 (IntAct/BioGRID) [PMID 23667531]; SRC (BioGRID) [PMID 29434030]; STAU1 (BioGRID) [PMID 36232890]; STX4 (BioGRID) [PMID 34079125]; STX7 (BioGRID) [PMID 34079125]; SYT7 (IntAct) [PMID 31413325]; TBCB (BioGRID) [PMID 22863883]; TCF4 (IntAct) [PMID 22699938]; TGOLN2 (IntAct/BioGRID) [PMID 29568061]; TIPARP (BioGRID) [PMID 35439318]; TKFC (BioGRID) [PMID 22863883]; TMEM17 (IntAct/BioGRID) [PMID 26638075]; TP53 (BioGRID) [PMID 32807901]; TRIM15 (BioGRID) [PMID 25450970]; TRIM25 (BioGRID) [PMID 29117863]; TRIM67 (BioGRID) [PMID 36215168]; TXNRD2 (BioGRID) [PMID 35831314]; UBFD1 (BioGRID) [PMID 22863883]; VASP (BioGRID) [PMID 34079125]; VCL (BioGRID) [PMID 22863883, 26344197]; VCP (BioGRID) [PMID 23383273].
FERMT2 interacts with WDR20 (IntAct/BioGRID) [PMID 28514442, 33961781]; XPO1 (BioGRID) [PMID 22863883, 26673895]; YBX1 (BioGRID) [PMID 27713156, 35831314]; YWHAE (BioGRID) [PMID 22863883]; YWHAH (BioGRID) [PMID 22863883]; YWHAZ (BioGRID) [PMID 22863883]; ZFPL1 (BioGRID) [PMID 34079125]; ZRANB1 (BioGRID) [PMID 35944360]; ZYX (BioGRID) [PMID 22939629].
FERMT2 is in a complex with CTNNB1 (CORUM) [PMID 22699938, 27713156]; TCF7L2 (CORUM) [PMID 22699938]; YBX1 (CORUM) [PMID 27713156].